# SRF

Organism: Homo sapiens
Source: Harmonizome dataset Pathway Commons Protein-Protein Interactions
Set type: interacting protein
Association: protein-protein associations from low-throughput or high-throughput protein-protein interaction data
Measurement: association by data aggregation

serum response factor (c-fos serum response element-binding transcription factor). This gene encodes a ubiquitous nuclear protein that stimulates both cell proliferation and differentiation. It is a member of the MADS (MCM1, Agamous, Deficiens, and SRF) box superfamily of transcription factors. This protein binds to the serum response element (SRE) in the promoter region of target genes. This protein regulates the activity of many immediate-early genes, for example c-fos, and thereby participates in cell cycle regulation, apoptosis, cell growth, and cell differentiation. This gene is the downstream target of many pathways; for example, the mitogen-activated protein kinase pathway (MAPK) that acts through the ternary complex factors (TCFs). Two transcript variants encoding different isoforms have been found for this gene. [provided by RefSeq, May 2014] (NCBI Entrez Gene Database, 6722)

Genes (93):
FHL2, HMGA1, NFKB1, ASCC1, ASCC2, EWSR1, CIRBP, PML, UBE2I, RXRA, TEAD1, PRRX1, CASP9, NKX2-3, FHL1, EPC1, RELA, SMAD7, CASP6, HDAC4, SSRP1, TRIM63, NFYA, SHBG, MAPKAPK2,
PRKCA, DMPK, PRKG1, RPS6KA5, RPS6KA1, CAMK4, ELK1, SP1, PRKDC, PYCARD, CEBPB, GTF2I, SMARCA4, NCOA1, SUMO1, CREBBP, RXRG, ELK4, TCF3, CASP8, BARX2, PRKACA, CRIP2, NKX2-5, RPS6KA6,
SRC, MAPKAPK3, OGT, GATA4, CD63, ATF6, RPS6KA2, MYOCD, MRTFB, HDAC3, ONECUT1, MINPP1, REL, SRFBP1, HOPX, CNTN2, ALDH3A1, KAT5, CREB1, PELP1, SLC1A2, FHL5, RPS6KA3, CASP3, MYOG,
ETV4, FLI1, MRTFA, MAPK14, MAPK11, MYOD1, FHL3, CASP7, NCOR2, NCOA6, ELK3, GTF2F1, CSNK2A1, ASCC3, NKX3-1, RARG, KDM6A, CAMK2A

Link: http://www.ncbi.nlm.nih.gov/gene/6722
